Organism: Macaca mulatta
Source: Gene Ontology annotations
Aspect: biological process
Evidence codes: IEA electronic annotation

Genes annotated directly: involved in, IEA (5):
CEP120 CPAP CEP135 TREM2 CEP295

Further genes annotated to more specific terms (159):
C1QTNF3, TM7SF3, MIEF1, BAG3, TCF7L2, RBM22, C2CD5, AKAP5, B3GAT3, PCNT, PLK3, PCM1, A0A5F7ZAL9, OAZ3, drb1, CEMIP, ATP2C1, FRMD4A, MLXIPL, PTPN23, CEP131, APOE, FFAR1, MLLT6, CNST,
FGB, EMD, APBB3, TRIM28, EDEM2, DMAP1, TMEM181, PRP4K, MFF, NNAT, ANG, HDAC3, F2RL1, ISL1, HRAS, ERBB2, GPER1, POFUT4, DNM1L, ECT2, HYAL2, TCAF2, ZC3H12A, TGFB2, FGG,
ZPR1, PIK3R1, BLK, RAPGEF3, TRPM5, PDX1, MYO18A, NEUROD1, HCLS1, IPO5, ZFAND1, ABCG1, TPR, GAS6, CEP290, TLR4, WLS, GOLPH3, MYH10, FYN, TNF, CDH1, AACS, MIEF2, LEP,
RPH3AL, TSG101, PRNP, SOX4, GCG, ACSL3, ADCY8, TCAF1, INS, C2CD2L, TGFB1, SIRT6, KCNB1, TMEM97, SLC2A2, RAPGEF4, GHRL, VPS28, TSPAN6, TLR2, CD33, PLA2G6, AKT1, RXRA, LOC114676216,
PPP3CB, PPIA, PIK3R2, UBR5, GOLPH3L, LRRC8A, BCAP31, AKT2, JUP, MAVS, CHP2, FLNA, YWHAE, IGF1, IER3IP1, RFX6, OR51E2, TMED10, PGRMC1, PRKCD, NR1H4, NLGN2, RIPOR1, CACNA2D1, RACK1,
CD2AP, ADAM9, EDEM1, OAZ2, OAZ1, EP300, KIF20B, ICE1, EXPH5, CLN3, TARDBP, ARF6, GLUD1, MCU, ANKRD1, ALDOA, ATP13A2, PRKD1, LOC694289, RBP4, CIB1, SFN, GCK, XPO4, TGFB3,
CAPN10, RAC1, IL1A, PRR5L, CAMK1, PTPN22, WRAP53, PDCD10, IRS2

GO term: positive regulation of establishment of protein localization
Any process that activates or increases the frequency, rate or extent of establishment of protein localization.
Identifier: GO:1904951
Synonyms: positive regulation of establishment of protein localisation; positive regulation of protein positioning; positive regulation of protein recruitment; up regulation of establishment of protein localisation; up regulation of establishment of protein localization; up regulation of protein positioning
Parent terms: is a positive regulation of biological process; is a regulation of establishment of protein localization
Regulates: positively regulates establishment of protein localization
Child terms with annotated genes: positive regulation of protein transport (145); positive regulation of protein targeting to membrane (14); positive regulation of establishment of protein localization to telomere (1)
